# oxidoreductase activity, acting on paired donors, with incorporation or reduction of molecular oxygen, NAD(P)H as one donor, and incorporation of one atom of oxygen

Organism: Xenopus tropicalis
Source: Gene Ontology annotations
Aspect: molecular function
Evidence codes: IBA biological aspect of ancestor; IEA electronic annotation

Catalysis of an oxidation-reduction (redox) reaction in which hydrogen or electrons are transferred from NADH or NADPH and one other donor, and one atom of oxygen is incorporated into one donor.

Genes annotated directly (3):
- mical3 (microtubule associated monooxygenase, calponin and LIM domain containing 3): enables, IBA
- coq7 (coenzyme Q7 homolog, ubiquinone): enables, IEA
- mical2 (microtubule associated monooxygenase, calponin and LIM domain containing 2): enables, IBA

Further genes annotated to more specific terms (27):
- akr1c1 (aldo-keto reductase family 1, member C1)
- akr1c2 (aldo-keto reductase family 1, member C2)
- akr1c3 (aldo-keto reductase family 1, member C3)
- akr1c4 (aldo-keto reductase family 1, member C4)
- akr1d1 (aldo-keto reductase family 1, member D1)
- fmo1 (flavin containing monooxygenase 1)
- fmo2 (flavin containing dimethylaniline monooxygenase 2)
- fmo3 (flavin containing dimethylaniline monoxygenase 3)
- fmo4l (flavin-containing monooxygenase FMO GS-OX-like 4 like)
- fmo5 (flavin containing dimethylaniline monoxygenase 5 gene 1)
- fmo5.2 (flavin containing dimethylaniline monoxygenase 5 gene 2)
- kmo (kynurenine 3-monooxygenase (kynurenine 3-hydroxylase))
- LOC100489107 (dimethylaniline monooxygenase [N-oxide-forming] 5)
- LOC100489254 (dimethylaniline monooxygenase [N-oxide-forming] 5)
- LOC100489408 (dimethylaniline monooxygenase [N-oxide-forming] 2)
- LOC100490956
- LOC100492603 (dimethylaniline monooxygenase [N-oxide-forming] 2-like)
- LOC100494522 (aldo-keto reductase family 1 member C1 homolog)
- LOC101733893 (prostaglandin-E(2) 9-reductase-like)
- LOC116406435 (aldo-keto reductase family 1 member C15-like)
- LOC116409681 (aldo-keto reductase family 1 member C15-like)
- LOC734139 (novel aldo-keto reductase family 1 c (akr1c) protein)
- MGC89174 (MGC89174 protein)
- nos1 (nitric oxide synthase 1)
- nos2 (nitric oxide synthase 2)
- nos3 (nitric oxide synthase 3)
- XB5895996 (provisional ortholog of carbonyl reductase 1)

Identifier: GO:0016709
Parent terms: is a monooxygenase activity; is a oxidoreductase activity, acting on paired donors, with incorporation or reduction of molecular oxygen
Child terms with annotated genes: N,N-dimethylaniline monooxygenase activity (11); kynurenine 3-monooxygenase activity (1); nitric-oxide synthase activity (3); trimethylamine monooxygenase activity (6); ketosteroid monooxygenase activity (12); F-actin monooxygenase activity (2); 3-demethoxyubiquinone 3-hydroxylase (NADH) activity (1)
